# neuron projection morphogenesis

Organism: Mus musculus
Source: miEAA, miRPathDB GO Biological process mature

microRNAs (3):
- mmu-miR-142a-5p
- mmu-miR-1949
- mmu-miR-27a-5p
